Organism: Canis lupus familiaris
Source: Gene Ontology annotations
Aspect: biological process
Evidence codes: IEA electronic annotation

Genes annotated directly (2):
- B3GALT6 (beta-1,3-galactosyltransferase 6): involved in, IEA
- CSGALNACT2 (chondroitin sulfate N-acetylgalactosaminyltransferase 2): involved in, IEA

GO term: dermatan sulfate proteoglycan biosynthetic process
The chemical reactions and pathways resulting in the formation of dermatan sulfate proteoglycans, which consist of a core protein linked to a dermatan sulfate glycosaminoglycan. The dermatan sulfate chain is composed of the repeating disaccharide unit beta-(1,4)-D-hexuronic acid-beta-(1,3)-N-acetyl-D-galactosamine. Tthe former can be a mixture of sulfated and nonsulfated D-glucuronic and L-iduronic acids, and the latter can be O-sulfated. Dermatan sulfate chains are covalently linked to serine/threonine residues (O-linked) of the core protein via a tetrasaccharide linker sequence (xylose-galactose-galactose-glucuronate).
Identifier: GO:0050651
Synonyms: chondroitin sulfate B proteoglycan biosynthesis; chondroitin sulfate B proteoglycan biosynthetic process; dermatan sulfate proteoglycan anabolism; dermatan sulfate proteoglycan biosynthesis; dermatan sulfate proteoglycan formation; dermatan sulfate proteoglycan synthesis
Parent terms: is a proteoglycan biosynthetic process; is a dermatan sulfate proteoglycan metabolic process; is a protein O-linked glycosylation via xylose
